# MAX_HCT116_hg19_2 (part 1 of 2)

Organism: Homo sapiens
Source: Harmonizome dataset ENCODE Transcription Factor Binding Site Profiles
Set type: transcription factor binding site profile
Association: gene-transcription factor binding site profile associations by binding of transcription factor near transcription start site of gene in cell line
Measurement: transcription factor DNA-binding by ChIP-seq

Genes (4738):
SLC9A5, UTP23, MIR4716, MYO10, MIR4754, KRT23, CIBAR1-DT, COG4, TOMM5, TTC19, FKBP4, NUDT3, IL17RB, EIF1AD, TTC21B, YTHDF1, ERGIC2, EBF2, SRP54, CDK5RAP3, NUDC, CHRNA5, NEMP2, LAMTOR5, ARAP3,
THADA, SLC35H1, CTSC, CDIP1, ICE2, HHEX, PLOD2, SLC30A3, ZNF624, PVR, YEATS4, MTERF1, SLC25A6, NUDT6, VPS13C, TMEM222, ZNF771, SACK1D, SPRED1, ASIC1, DACT1, SCARNA13, SLC38A1, PRDX4, CFAP298,
VASH2, SERGEF, TTF2, MCUR1, REPIN1, UBE2D3, LRP11, PLK2, NFYB, KCTD11, KLKP1, UTP6, MSANTD3, H2BC12, PARP16, DDX41, WDR77, ERC1, TAF13, WDR3, AXIN2, ANKRD63, XPO4, HOXA1, HUS1,
RAB6A, TEX10, ZNF335, TMEM205, ITGA2, ELMO3, WDR4, CNOT6, ZC2HC1C, LPXN, ZNF607, EIF4ENIF1, MRPL15, ZNF438, ATP6V0E1, NKIRAS1, LRRC61, MIX23, CTSH, FAM184A, EEF2K, PARD3B, EPB41L5, LRWD1, MARS1,
TLL1, DLST, RGS2, DCAF4, GABPB2, CARHSP1, HSF2BP, ITGB8, C5orf15, C11orf24, MZT2B, C19orf53, MAPDA, ZNF593, GUF1, KIF21A, ERVMER34-1, USP31, ENTR1, MIR1307, SNORD58A, THOC5, TNS4, MIR143, IRS2,
LANCL2, SUMF1, GFPT1, SLC35F5, ZNF326, GPT2, MIR3912, METTL13, PAICS, FANCC, PTDSS2, RALGDS, RXYLT1, TAF5L, FANCE, CMTR2, HOXA11, THEM6, SLC39A6, TMEM147, FAM234A, B3GNT4, PMM2, NDUFC1, CIBAR1,
CEP170, MYB, NAA20, DLX2, SNORA26, PDCD5, THG1L, ARSK, PUSL1, LRRC27, ACAT1, VAV2, SEC63, NUDT5, SNORD48, POLR1C, TMA7, ZNF181, PCMT1, CTXN1, LRATD2, KANK1, SSR4, RPL36A-HNRNPH2, ST6GAL1,
HCN3, GALT, EIF2AK2, COQ4, RNF138, CDKL3, PNPLA7, MGME1, LSM14B, CEP70, HSP90AB1, RPF2, PTEN, RPL5, SLC38A5, LTV1, SCO2, RBM26-AS1, HPSE, PAM16, ABL2, ALKBH2, L3HYPDH, PTMA, SLC22A5,
HEMK2, CHAMP1, BCAS3, EXD2, PABPC1, CCDC122, TAF9, CAST, POGLUT1, TMEM68, FGFR1, NKRF, RANBP2, ACTR10, NEMP1, MORC3, ABCC2, ABCA17P, FNBP1L, MPC1, LOC729970, TRMT11, WNK2, FAM222A, GPS1,
PRKAG2, INPP5K, TMEM80, C6orf141, SLC30A4, EME1, WDR26, MVB12A, CHD9, UBE2Q2, FHIP1A, ASAH1, SARAF, TOB1, RPL11, TTC27, JPH1, COG8, POLR3B, MECR, GET4, EFNA5, SLC25A21, PNISR, DDX46,
RNASEH2B, C11ORF48, U2AF1, TRNT1, TMEM126A, C1QBP, PARP4, CASKIN2, MED18, TMEM243, C19orf73, PTRH2, LOC100507557, ADPGK, EPRS1, CSTF2, PAWR, ERMARD, PCBD2, IZUMO4, CCT6A2P, ZFAND5, PYROXD1, SMPDL3A, NAPEPLD,
TMEM117, SLC20A1, ANKRD37, BUB1B, KAZALD1, CYP2J2, NAA15, PABPC4, TSLIG3B, EFCAB14, UBA2, PLEKHG4, FRG1BP, TMED5, SERINC5, SLC25A10, ZCCHC7, RPE, GSTA4, ALDH18A1, RGS6, RBFA, SEC14L1, MGA, NVL,
TEX2, IFT38, ATP5F1A, KIF15, TYSND1, HDIP1, CNDP2, CENPF, TRA2B, SUSD6, DMAC1, SNX8, SMAD2, LDAH, CLEC11A, PBLD, BAG2, MON1A, CTR9, RNF138P1, KBTBD6, SNORD74, MEX3C, DNTTIP2, PYCR2,
GINS1, AATF, BFAR, VPS16, NME6, MIF, VRK1, GIPC1, SNORA14A, TGS1, C10orf88, PAIP2, ZNF276, MIR4449, CFL1, ANO1, VMP1, MIDN, YAF2, LOC100507250, MARS2, LZTR1, RPIA, FAM76A, CNTD1,
YWHAE, ITPR1, TIMELESS, ACBD5, ZC3H13, HNRNPA1L2, SLC7A2, MAT2A, SGTB, STXBP2, KCNK5, MAD2L1, CABIN1, PSMD5, RESF1, CNOT8, FLJ42351, RPL34, THOC6, KRTAP4-8, GOPC, NIT1, SSR1, NCAPD3, STAM,
RFK, RAI14, STARD3NL, HEATR1, POLR3G, ADGRF2P, CNTNAP1, TOMM20L, PEX12, ZNF527, CD68, PPIH, KDM4C, CAD, LIN54, CAPRIN1, CDK10, AZIN1, NOD1, LOC284023, HMGA1, SNORA84, EXOSC9, PPARGC1B, ASB9,
CYCS, RTF2, GLT8D2, DUSP2, NMNAT1, BTN3A2, SLC2A8, GCN1, POLA1, SC5D, SNORD110, SFXN2, LRRC8B, ZNF75A, CCDC148, OSBPL10, COPS6, LDHA, MAN2C1, NOP58, SEH1L, CCDC28B, ADAMTS6, TEX19, MIR4674,
MIR1293, MAT1A, FMC1, GTF3C4, SYCE2, TJP1, TRAP1, GTF2H5, CITED2, TRAPPC6A, CTBP1-DT, VKORC1, QDPR, SLC26A2, PWWP2B, TCEANC, MRFAP1, PPIC, POP1, RNF32, SNHG10, DUSP19, FAM86C2P, CPQ, TPD52L1,
SLC25A13, WTAP, ABT1, GLRX2, SLC35A4, FNIP1, BIVM, PACRGL, QTMAN, RAB33B, ZNF749, UBE2B, PTPDC1, DUS2, TLCD3A, TSR1, TNFRSF21, AKAP9, NDOR1, TFPI, ALMS1, SYNE4, LYRM4, CD274, SEPHS1,
NPC1, CLK1, GALNT18, MIR153-1, ERCC6L, SMAD7, ADIRF, MUM1, ATP6V0A1, TMEM164, HCG18, MEX3A, C18ORF21, PPP2R2A, MIR3656, KRTAP4-4, NMD3, SASH1, GEMIN8, NAPA, MIR7-3, ABHD5, ZNF512B, NUP98, ZNF41,
XYLB, CHRNB4, SPIN3, UBE2A, LOC100499194, TAF1D, DRAM1, ORC2, ASAH2B, AFG3L1P, POLE3, FMNL2, STAT6, SNORD46, RGS16, RPP25, POGK, HACD3, SCO1, PPFIBP1, EIF3A, GOLIM4, MIR561, ZNF283, POC1B,
COX20, CENPL, MACROD2, HMGN2, RNF149, DUSP23, ARSB, PYGB, AGBL3, IER3, ZNF566, CCDC124, TNFRSF9, IL17C, MARVELD2, HNRNPD, MCUB, BARD1, PI4K2B, KPNA3, NUP42, HDHD5-AS1, SOCS4, NAGLU, PRMT3,
EPB41L4A-AS1, ANKRD40, BLMH, NDUFAF7, HPX, GCH1, LMLN, TNPO3, TRIM62, GOLT1A, LTBR, SCARNA16, ARIH2, THOC2, SLC44A1, NUP62, CCDC51, HTATIP2, LOC150776, RACK1, FANCL, TRMU, SHPK, ETS2, ZNHIT3,
SENP3, TRADD, GASK1A, FOS, SNAP25, MEPCE, E2F5, WDR53, ZNF767P, TXNDC11, PLPP6, PSIP1, PTGES3, PPA1, METAP1, FBXO36, RNASEK, HADH, DDX21, RIOK1, MIR4767, ADAT1, BORCS5, HAPLN1, GAS2L3,
FASTKD3, CRELD1, ARF6, ZNF551, TRMT10A, MCM6, TEC, GARS1, SLC38A3, UBTD1, VPS26B, TMPRSS4, RNU4ATAC, MYNN, MCCC2, NBEA, IMPACT, ADSL, H2AC12, ATG3, PYCR3, USP46, ATP2C2, MAPK8IP2, KLHL22,
ZNRD2, H1-4, LAGE3, STAT3, PITPNB, TMEM9B, CFAP57, IRF2BP1, CNKSR3, CREB3L4, PPIL1, DDX55, PEX7, LOC728613, ZBTB7B, ADORA2B, MIA2, TBC1D9B, WDR54, HACE1, RPL37, NOM1, ADM, ANKMY2, TDRKH,
SNORD42B, FADS1, TAF2, SLC33A2, SUV39H2, CILP, SAR1B, NUP155, ZNF706, MMS19, PYGL, LRRC47, TLCD4-RWDD3, DNAJC5, TRIM13, PCID2, SGTA, STAMBPL1, HS3ST1, COX15, SGMS1, ZC3H15, LNP1, ZNF598, PDE3B,
ERAP1, DBNL, SLC35F2, SNORA13, LINC00184, SLC16A14, LIPA, TMED10, C1orf216, FRMD8, COMMD3-BMI1, TMEM18, GBX2, RBM18, ATXN1, SH2D3A, MRPS2, CLDN3, HES4, MRM1, POP7, PPAT, LARS1, B3GALNT1, APOBEC3B,
TLL2, CDCA8, NAGPA, SNHG20, TBCB, CDKN2D, CDKN2AIP, PWP2, IL1RAP, TNFAIP3, DDX5, DERA, ZKSCAN2, MCM3AP, VRK2, TIMM8A, CCN3, MRPL20, PIAS4, TRIM37, RAP1A, CIRBP-AS1, TRHDE, TLCD1, SLC26A4,
MLLT10, ZFP91, NCOA7, EIF4EBP3, MIR4799, SPRING1, NECAP1, JPT2, FCHO1, RB1CC1, TUBA4B, PUS7, SRCAP, EIF4G1, HOXA7, LRRCC1, RNF113A, UBA3, REX1BD, ETF1, SP3, SNORD29, HES6, HJURP, PTBP1,
FUCA2, SLCO4A1, SH2D5, MCM3AP-AS1, TTLL4, MIR181A2HG, PIGG, RCCD1, MGAT1, RASA1, TMEM259, PALB2, EIF4EBP2, SLC27A2, RNF128, RPS6KA3, RANBP9, PHYH, GOLT1B, KIAA1958, MBD2, DLD, TMEM109, CUTA, MIR3143,
PRR7, FERMT1, PGD, HERC4, NOCT, UBA52, KHDC4, AK4, CASP8, FKBP7, CNBP, FAM111B, TRPV3, ATG16L2, RABGGTA, PLP2, FNDC3A, SLC35D1, MPRIP, MIR378D2, CDX2, MRPL27, TNFRSF12A, FZD5, AIRIM,
TPK1, CXCL8, C19orf25, CENPA, CKAP4, CEP126, CHD1L, ASTE1, RPL17-C18orf32, IL10RA, FLCN, ZBTB40, MIR3651, FAM151B, ORMDL1, ENC1, ARPP19, LNPEP, SLC36A4, EMC1, FAM3C, SPCS3, KLHL35, HARS2, KLF16,
ITPKA, DDB1, KAT6A, ANKS1A, B4GALNT3, TPD52, TRIM25, PTGR2, SLC25A32, NANOS1, SOWAHC, NUS1, HPGD, CDKL1, TASOR, CTDSP1, TDG, CLDN4, VRK3, TMEM14A, TCTN1, PGRMC2, WDR12, SLC5A6, SLC39A14,
FGF9, LRRC28, PTBP3, AAGAB, SOCS2, TMEM167B, LOC100288842, MPHOSPH10, CCDC82, PCYOX1L, POC5, LHX2, SCAND1, GPR176, UBQLN4, REXO2, ERCC5, UMPS, PUS7L, FAN1, SLC35E2A, M1AP, MRM2, SLC51B, KLHL12,
MICU2, P2RY1, RIF1, C1orf198, KLHL15, RPL21P28, CHCHD4, AKR1B1, MEF2D, ZNF485, IER2, MIR345, EXOSC5, BMAL2, MAP3K1, LOC100506083, SKIC3, TOB2P1, ZSCAN25, FBXL15, RBM15B, FIP1L1, LOC283335, PRMT7, PIGT,
TSACC, TBCE, SMYD5, ERGIC1, CEP104, NIBAN1, UBQLN1, MIEF1, FLJ21408, ALDH4A1, UQCC6, HSPBAP1, TTC13, SRC, DEF8, MIR4521, MEF2A, PARPBP, ATP5PB, IL6, WBP4, FBXO17, HPF1, DORIP1, PCBP1,
FBXO32, MIR3199-2, FANCI, MCAT, ATR, SLC11A2, RPL39, GPR3, LINC01621, AIMP2, LRIF1, SP100, TIPIN, RPS12, MRPS10, TCF25, SNORA17A, CPNE3, CKLF, KLHL24, TMEM14B, MED22, RAB11FIP5, SOCS5, ITPR3,
SBF2, DNAAF10, HSD17B11, HK2, TTLL7, NOL8, RPS3, MOB4, NME1, ZNF23, SERINC4, TUBA1B, CPEB3, KLHL21, ASAP1, MTERF2, AK2, FAM216A, LINC01465, DIRAS1, WDR5, ADAR, PLEKHA3, STX16, CNST,
FAIM, ADGRG6, CLTB, IFT88, PURG, PCGF6, TEAD4, BCL2L15, TUBB4B, TCOF1, DIS3L2, MKRN3, PPRC1, NAF1, FZD1, PELO, NSUN5, FBXL4, PDXDC1, RPL36AL, CSTF2T, SLC22A4, HAUS4, H2BC11, DBI,
LOC100270746, ABLIM3, RLIM, ZNF544, HS3ST3B1, ZFP36L1, EEF1AKMT1, PPP1R3B, TMEM184C, NFIA, GAB2, COQ8A, CD2BP2, STMP1, ABTB2, OPA1, HAS2, TMEM39A, TMEM52, SARM1, TUG1, SHISA7, FRA10AC1, SZRD1, TRIM33,
DENND6A, GPR87, MLF1, DEAF1, WDR35, ZBED3, TEX14, VIM, DMTF1, DMAC2L, ACTR3C, EBAG9, MVK, TRIM23, NELFA, B3GNT3, SASS6, STAG3L4, SON, JAK2, RAD9A, CRIM1, BMP8B, PLXNA3, HRK,
TPRA1, SIKE1, GRB14, ELOVL1, ZNRF2, SIGMAR1, ADGRA3, CSTF3, MMP28, SERAC1, MAP6D1, NHLRC3, CCDC87, CRYL1, SMPD2, LOC100506023, MGC72080, SNCA, ARMC5, LOC399815, SLC25A36, RPSA, LOC100288911, SIRT1, ATP6V1D,
APOO, MAPK1IP1L, BEND6, THEM4, NR1D2, HNRNPDL, EXOSC3, MIR1292, MIR1204, HSPD1, HMGA2, SNAP23, ATF7IP, PLPP2, SF3A2, TESK2, UBE2Q1, MTX2, SDCCAG8, GALNT4, GEMIN7, GNB1L, EIF2B3, ZBED6, KTN1,
LSR, TUT4, ARL14EP, BOD1, POLR1A, PDK4, GPN3, XKR9, ALCAM, IL12A, NARS1, PDSS1, ISCA1, ATXN2L, BPTF, ZSCAN9, RIMOC1, NME2, CEP83, BRD8, SNAI1, MIR4741, FBXL17, H4C2, SPRYD4,
HSP90AA1, ANGPTL5, LOC100288181, VTRNA2-1, NUDT1, EIF4A1, MRPS31, MIR4784, CTSL, KIAA1586, BANF1, NCOA5, WASHC4, DPYSL3, LONP2, NEK6, FOXJ3, LYPLAL1, RAB34, GPATCH4, GNG12, CFAP210, CAMTA2, CFDP1, PGBD4,
TBC1D4, ALDH1B1, SLC39A8, TMEM168, SETD6, AKR1E2, ZNF468, KATNA1, FBXL20, MTHFD1L, RFESD, KCNJ12, THUMPD3, TMEM51-AS1, LINC01547, FNIP2, SCAMP3, PEBP1, DDX11L2, AGTPBP1, GPCPD1, CCNB1, HTATSF1, RPS19, EOGT,
RASSF1, TIGD1, SNORD35B, ZNF202, NHP2, NMRAL1, FHOD1, NUBPL, HNRNPA3, GTF2A1, CDIN1, LOC100506804, TBK1, ZMYM6, PGAP4, RPA3, ITPKC, PMS1, ZFP36L2, MMS22L, AARS2, DZIP3, ACOT1, CIRBP, PRELID2,
MIR2277, SLC25A16, SMIM3, TRIP4, EML3, VAC14, ABCA15P, LOC730668, LY6E-DT, RFC4, NXT1, MCEE, DDN, CCDC102B, HAS3, MTHFS, TEX30, CIMIP6, ZNF317, CA13, UBE2G2, TRAFD1, GART, ANXA2R, PGAM5,
LTO1, SP5, DICER1-AS1, RPS23, ALG8, SLC7A5P2, EVA1C, MCM8, DPY19L3, GSR, E2F2, CYRIB, RPS24, SNORD77, TTC28-AS1, CCDC66, MAFG, ADAT2, EXOSC2, MIR760, UBIAD1, EFNB2, MOB3A, SNRPE, C6orf52,
SOX4, LAS1L, MFSD1, SUGT1, RABEPK, SLC35C1, ZBTB49, BOP1, LIME1, H2BC5, SLC25A39, SLBP, RHOD, ANAPC11, ST3GAL4, FAM168B, MSRA, EPHX2, WDR81, LRRC58, LOC648987, CATSPERD, AVPI1, INSIG1, MAD2L1BP,
TBCD, HSPH1, ELF1, MAP4, TUBA4A, TMEM185B, SLC68A1, HOXD8, DCPS, STKLD1, NFX1, LPAR3, NOAZFP, IL20RA, ARHGAP45, RPUSD4, BMS1, CENPM, MRPL41, MIR21, ARHGAP4, LINC00114, JTB, SLC61A1, MCM7,
SLX9, GTSF1, ELOVL5, RPL14, FUT2BP, NEK5, AMPD2, CTNNAL1, NARF, ZFAND4, SMG9, MPHOSPH6, USP9X, RBKS, BCRP2, KIAA0586, USP36, OSGEPL1, FEZ2, RBM19, HOOK2, NCAPG2, CCT6A, SMG1, ZBTB35,
PPP1R3E, AKAP1, H2AC15, MIR3178, ADRM1, FUS, SNORD15A, ARHGAP22, TMEM14C, MPP3, B3GAT3, ZDHHC14, PTGES2, SH2D4A, POLR3E, MARCHF8, AKAP10, RBM4, GLS, PRDX3, SGSM1, KARS1, GNB1, IDUA, CISD1,
MTF2, NRP2, KCTD14, PIGU, ORAI1, KLF7, ZNF304, LEMD3, APOLD1, CDC7, ALOX5, SPATA17, CAPZA1, GLRX5, ODAD4, TTC23, GPI, FASTKD4, RAB21, SAMD11, MCM2, FASN, FAM20B, ESYT2, TUBA1C,
NIPSNAP2, ZFP62, ZFAT, PNPLA5, APEX1, PNO1, ARHGAP42, RPS15, WDR43, DICER1, BNIP1, ISOC1, MIRLET7I, MITD1, HLTF, TLE6, ECHDC2, CDK5RAP2, PPAN, MKRN2, POLR3A, SMYD2, VPS29, SERPINA3, ZNF804A,
ERP29, ANKS3, STK32C, NR4A1, ETFA, STX3, E2F6, DARS1, FOXO3, CLP1, ALKBH1, PGBD2, MIR4470, PNRC2, PDCD2L, PCYOX1, POLR1D, CAPZA2, SGSM2, PRPF31, PXK, EEF1AKMT3, PHOSPHO2, TRMT5, MIR19A,
MAEA, MIR3175, ASF1B, FAM76B, SYTL2, ORC5, GTF3C6, UGDH, MIR22HG, UBE3D, PARN, LAMC3, SLC12A9, NANP, ZNF367, NUDT9, PSME3, IPO13, SLC12A8, DIAPH1, SNHG5, ME1, CCDC191, NUDCD3, SNORD24,
CPNE1, SSR3, CD164, COA7, MIR346, MFAP3, DHCR7, TELO2, CHSY3, CLCN5, LPL, SLC17A9, DOCK11, NFATC1, CEP95, DBF4, UQCRC2, STC2, DHX40, NUFIP1, ENOPH1, NUB1, PET117, NOP2, PDIA4,
DNAJC2, ARIH2OS, ACAP3, FUNDC2, MRPL44, SREBF1, LOC728743, PDIA3, GABRE, MIR92B, PHKG2, METTL5, LIN28A, HAS2-AS1, C1orf122, DUSP5, SKAP1, PHB1, UQCC2, LETMD1, ANXA3, DAPK1, NKAPD1, UBE2F, DIS3,
MINDY2, MZT2A, ZNF384, SLC16A1, FGFRL1, UTP4, MIR4505, SNORD45C, TMEM231, LIPT1, EEPD1, BAZ1A, DNA2, ARG2, KHK, ARK2C, WWC2, RSBN1, RSL24D1, EMX1, CIP2A, NEIL3, MEGF9, RHEBL1, PSMA7,
FTSJ1, RASSF6, COIL, ANGEL1, APRT, PFDN2, TFRC, DTNB, ZSCAN2, TMEM70, AGPS, CNOT10, DNAJC30, MAPK6, STARD8, PSMD9, TIMM9, ADPRM, ESCO1, MNT, WRAP53, CA8, ZBTB37, SAP30, PPP4R3A,
EIF3M, L3MBTL2, TMA16, TSLIG3C, PRIM1, LRRC10B, WHRN, CARF, EARS2, RAB27B, THAP9, HSD11B2, CNTLN, APPL1, RNPC3, PPP1R14C, KBTBD13, CYB561A3, VCF2, PSME4, MAX, KCTD3, SLC9A3-OT1, NARS2, MRPS21,
IFT140, RNF38, NOP14-AS1, RBM27, CLINT1, GALNT2, NCBP1, RRP1B, MTX3, CASK, MACIR, CFAP97, PLD1, DSP, RECQL, C14orf93, ZNF782, TAX1BP1, HERC3, PCCA, DDX39A, HSPE1-MOB4, SPOP, ZIC2, ZNF280B,
VPS11, IRAK1BP1, NDUFAF2, ZNF3, RPS5, ULK4, NAGK, ATAD3A, ACE, HSF1, KTI12, ZNF488, IL17D, ZNF296, PDIK1L, ZNF24, FMNL3, EPM2A, SIRAL1, ZC3H10, NOLC1, TTC33, ATG14, FAM174A, BRD9,
INPP1, RUVBL1, RPL6, IMPA2, DCP1B, SHANK3, MOSPD2, SNHG7, DNAJA4, YBX1, CLPP, USP49, CEP131, ZNF239, MIS18BP1, TXNL4A, TMEM185A, UQCC5, CERK, PARK7, UBR4, CHEK1, FOXD1, NCOA3, TLNRD1,
SNRNP25, DDIAS, AIP, ANKRD50, GPD1L, SOD1, ANXA4, ARID1B, SNORD50A, SRD5A3, KMT5B, BMP4, ZNF410, STK33, ZP3, NDC1, PTCD2, UBE2D2, ESRP2, MRPL17, LRRC26, CNN3, LSM4, CNOT2, ECPAS,
CISD2, PLPP1, ZFAS1, KCNH4, LIPG, TOP3A, TAOK1, HTR3A, RPGRIP1L, TXNRD3, IQCK, RNF2, SNX15, RTF1, TAF4B, FBL, HPS5, TK2, MFSD2A, ALDOA, IPO8, MIR4665, ZSCAN29, KLF11, SNHG4,
KDM3A, GADD45A, PROM1, VAPB, SDAD1, EMC7, SPEN-AS1, RNF145, PPP1R14B, CHKA, MIR2110, CTTN, MAP7, IMMT, MB21D2, TKT, COMMD8, MAP3K21, MIR145, FKBP10, ZNF354B, MTPAP, PHF20, ZNF121, RPF1,
SNORD105, MMP15, ZNF805, STEAP1B, TMEM51, OSTM1, XPO5, IMP4, THAP5, CGREF1, DEPDC1, TOR4A, JKAMP, SPRED2, PDE12, LARP1B, NTRK1, GPHN, CCDC163, DTNBP1, PARP3, ZNF778, CEP55, ZRANB3, PTDSS1,
HOOK1, GATC, MALSU1, CIAPIN1, ARX, AGPAT5, TMEM45A, LIG4, DUS3L, ZNF787, LRR1, TYMSOS, MLXIP, DNAJC8, SMAD6, MADD, ZC3H6, TXNDC9, NUP35, MIR3913-2, PRPF3, MAPKAPK3, ATP6V1H, RAN, PLEKHG6,
TRIM72, NOC4L, ELP3, EEIG2, RNFT2, GLRX, TENT5B, RGS10, ANKRD22, PSRC1, TUBGCP5, FMR1, DEPDC1B, AGPAT3, SLC2A1, DDX20, BRWD1-AS1, ZNF195, METTL2A, ENOSF1, COX5A, METTL16, PSMG3, ZDHHC23, CRCP,
SH3PXD2B, TRDMT1, SNF8, FARSB, RCN2, SLC25A43, RASGRP1, METTL1, PBX3, FTCDNL1, FAM43A, PIGY, XKR8, TEX22, NSD1, C19orf12, TBX10, HNRNPK, PRORP, SERF2-C15ORF63, BTF3, RMDN1, IRF2, FAM24B, BAX,
SPTLC2, SMARCA4, LOC100499484, GEMIN6, GALNT5, CRBN, SERPINB1, KHDC1L, ZMAT3, MRM3, CRYM, DNAAF2, RPL23A, TRPM7, NXPH4, TBC1D20, NUP107, ABCB8, ZNF83, THAP7-AS1, NRAS, MGST3, CCDC78, NFKBIA, CISH,
RAB4A, PDHB, DIPK1A, DUSP9, GLE1, SHLD2, ASPH, MAP3K7, TTC9B, SLC67A1, SAE1, MANEAL, RPS10-NUDT3, ABCC4, MIR3184, CBR3, TMPRSS9, KLHL28, SIM2, ARL3, AP3M2, FJX1, TFB1M, CCDC18, HLF,
PCED1A, ZNF516, ANKRA2, SMAD5-AS1, TFDP1, RBBP4, CABLES2, XTBD1, LOC283922, NMRK2, WNT10B, UGT8, PANX1, SNRPA, AIFM1, ADAMTS17, TRIAP1, CYBC1, EMC2, PLEKHM3, KCTD15, PSG1, MZT1, MCCC1, CEBPB,
EIF2B1, UTP15, TFDP2, TRAF3IP2-AS1, TRIM56, DCPH1, ABCE1, CLN8, C19orf48P, MIR320A, STXBP3, VPS26C, HACD1, MESP2, GEMIN5, RMND5B, HPD, MIR212, AQP5, SLC25A33, ING2, RPA2, ADCY3, MIPEP, SNRPD1,
MTMR14, ARPC5L, ANAPC16, IKBKB, ANKRD28, GTF2B, YDJC, YY1AP1, RPL35A, TKFC, ILF3, CERKL, STAT1, PAXX, GNL3L, TPI1P2, POFUT3, COPS7A, PPP2R3B, PQBP1, ERCC8, SNORA6, TERF2IP, CCDC25, UCHL3,
PDCD6IP, TRMT13, POLI, ZMPSTE24, ENO1-AS1, KLF5, LSM7, EIF4E, EEF1E1, UBA1, C11orf52, RAD23A, PADI3, SLC7A1, PPIA, CDS1, BKGD, PMS2, LZIC, RAVER1, MXD4, SMARCAD1, ARRB1, NTMT1, MIR365A,
RMI1, UCP2, DNAJC9, CNPPD1, FLAD1, SERP1, TCF12, TMEM267, CLIC4, SOCS1, DPH7, SAMM50, IFRD2, CMTM8, BCL7C, ZNF280C, PAAF1, LNX2, PIMREG, TMPO, PITX3, CKAP5, PTGS2, PRDM10, KEAP1,
SLC30A7, CNNM2, STEEP1, HIF1A, DNAH7, PLLP, GPBP1, CTPS1, EBPL, MRPL57, SMNDC1, POLR1E, PRKAA2, ATAD2, GAR1, NME1-NME2, RAP1GDS1, SLC16A10, PCBP1-AS1, SLF2, PIP4P1, P4HA3, MRE11, LCMT2, GAL3ST2,
H2BC14, CBLC, DEGS1, ACSM3, PSEN2, RNF166, DDX19A, LAMP1, NSG2, CKLF-CMTM1, HNRNPA1P10, EIF2AK1, PCDHGA8, TIMCC, CENPS-CORT, IMMP2L, GPC2, BMP2K, TSGA10, PPIL6, MYL6B, ZNF589, DDX3X, PTPN18, DDX31,
ITGA1, MDC1, NPAS4, HERPUD1, SLC7A5P1, MIGA1, LYNX1, YPEL5, SMARCC1, DET1, EIF3E, IGF2BP3, ABHD13, GATAD1, SLC43A3, TCAIM, CTBP1, KHDC1, PHLDA2, ROM1, FBXW8, USP32, PCSK6, PRELID3A, DIAPH2,
HSPE1, LOC100130691, PHB2, UBAC1, TENT4A, SYP, NLE1, PUM1, ZCRB1, LSG1, EPOP, AGAP11, NT5DC3, GPRC5B, RGCC, RPS29, DEPDC5, ICOSLG, PTPRH, MRPL40, LARGE2, SNPH, SLC25A40, NXPE3, CARNMT1,
BARHL1, CDK20, GPX1, MCTS2, EFCC1, COPRS, REV3L, TSC22D1, E2F7, RMND1, RNMT, NUP58, LOC728323, FBXO38, ATP1A1-AS1, MORC2, NFIC, C2CD5, TXNDC5, PDCD6, COL17A1, ARID3A, CCDC61, POFUT4, MIR3936HG,
ZSWIM6, YRDC, RPLP2, SLC35E2B, CSE1L, VPS9D1, PARP6, RTKN2, GSTP1, TAB1, NCBP2, P2RX5-TAX1BP3, NRBF2, AMD1, DUSP28, MACROD1, TMEM203, LHB, ZNFX1, ZNF621, EIF3B, HMOX2, XRN2, PDHA1, PSPH,
CDPF1, WRN, NDUFS6, FDXACB1, EPS15, PBK, GABARAPL2, SLC25A5-AS1, NOP56, SMCR8, MIR3684, HES3, PHF10, ARL4A, RAD50, FLJ37035, VGLL4, DPP7, FOXO4, MRPS33, CDC50A, INO80, CA5BP1, ADGRE2, SENP6,
ADH5, ENOX1, PSMC3, DUSP1, RRP1, ARMCX5, EML5, NPAS2, UBE3C, HEXA-AS1, PLSCR3, CEBPZ, SNORA14B, METTL8, UGGT1, VPS13A, EMG1, SENP2, TTC39C, ITGB1, WWC2-AS2, EBNA1BP2, DPH5, UFC1, MIR3193,
CEP120, THUMPD2, TRAPPC8, EPC1, EIF3J, SCRN1, RNH1, ATP2A2, DCAF1, BANK1, EP400P1, RBBP8, SETMAR, ZNF565, ARMC3, FAM114A2, AP3D1, NPW, SECISBP2, VPS36, PKD2, SRP19, NUP54, RRS1, ENKUR,
ARID1A, PSMD14, TMEM268, UBE2F-SCLY, TIMM17A, SSH1, AIG1, ARFGEF2, NOA1, ALG1, ATPSCKMT, SNORD75, CHRM4, RAB17, MIR4519, FAM78B, ASL, CKAP2L, MRFAP1L1, MED20, NAAA, BLOC1S3, IBA57, TMEM192, MIR564,
NKAIN3, IER5, REXO4, DCAF13, BRF2, LZTFL1, EEFSEC, AP4M1, MYO18A, AKAP7, CTDP1, MYH14, RTL10, SLC10A4, IGSF9, HCST, RMRP, TOB2, DNAAF4-CCPG1, AGGF1, KATNAL1, GSK3B, TTLL12, ANXA2, NCR3LG1,
ROBO3, PTP4A2, RAD51, HCFC2, COMTD1, TMEM144, DDX18, SLC35D4, NME7, RFC1, TTI2, CABP1, ZC3HAV1L, ROR1, TMX3, ATF5, ATG5, CCR10, SNX19, CUEDC2, LOC100287042, MRPL1, TRMT6, CHN1, CENPS,
ASB13, TRIT1, JRKL, ALDH7A1, PGK1, ZNF30, LINC00239, LOC644961, BABAM2, MLH3, RND3, DNAAF19, MIR1469, TRMT2B, SNRPC, EIF1, DNAJC19, CYFIP1, MBLAC2, TTLL11, NENF, TFIP11, LINC00471, ZNHIT6, RAD17,
SRP72, XPOT, MAP1LC3C, ING5, CGB7, KMT2E, KLLN, UBAP2, TCEA1, MELTF, IARS1, MIR7-3HG, FARS2, ZZZ3, SLC2A4, DTWD1, NT5M, VPS18, RPS11, EPCIP-AS1, PDXP, TIAM1, SMAD1, CHCHD10, CYB561D2,
IFIH1, WDR76, DHDDS, FTO, TLE3, PDX1, BIK, PDP1, HEY2, FASTKD1, VGF, TMEM245, BACH2, MTMR2, SUGP2, BYSL, ZWILCH, SMIM20, RMI2, SLC35A3, NSUN6, TSTD1, GORASP2, CSF2RA, TRMT44
